RAI14
Homo sapiens, miEAA, miRTarBase mature

microRNAs (6):
hsa-miR-218-5p, hsa-miR-21-5p, hsa-miR-26b-5p, hsa-miR-423-3p, hsa-miR-155-5p, hsa-miR-122-5p
